GAD Gene-Disease Associations
Organism: Homo sapiens
Source: Harmonizome
Gene-disease associations curated from genetic association studies

F2 (massive thrombosis; disease cluster belonging to disease group other (Genetic Association Database))
HFE (iron overload; thalassemia; disease cluster belonging to disease group metabolic (Genetic Association Database))
ACE, AGT, AGTR1 (heart failure, diastolic)
CBS, MTR, MTHFR (lung cancer; breast cancer; colorectal cancer; disease cluster belonging to disease group cancer (Genetic Association Database))
APOA4, MTTP (cholesterol; triglycerides; cholesterol, ldl; disease cluster belonging to disease group metabolic (Genetic Association Database))
CBS, MTHFR, MTRR (serum folate and serum total homocysteine; disease cluster belonging to disease group metabolic (Genetic Association Database))
BDNF, COMT, OPRM1 (ache, low back; low back pain; disease cluster belonging to disease group other (Genetic Association Database))
APOE, GRN (alzheimer disease; dementia; disease cluster belonging to disease group neurological (Genetic Association Database))
NQO1 (alzheimer's disease; cognitive function; disease cluster belonging to disease group neurological (Genetic Association Database))
HLA-DPB1, TNF (berylliosis; chronic disease; disease cluster belonging to disease group infection (Genetic Association Database))
ACE, AGTR1, APOE (kidney failure, acute; postoperative complications; disease cluster belonging to disease group renal (Genetic Association Database))
SDHAF2 (head and neck neoplasms; paraganglioma; pheochromocytoma; disease cluster belonging to disease group cancer (Genetic Association Database))
IL4R, MMP1, MTHFR (hearing loss, sudden)
TNFSF10 (chronic lymphocytic leukaemia; waldenstrom macroglobulinaemia; disease cluster belonging to disease group cancer (Genetic Association Database))
GATA4, NKX2-5 (heart defects, congenital; heart septal defects, ventricular; tetralogy of fallot; disease cluster belonging to disease group cardiovascular (Genetic Association Database))
IRS1 (body fat; insulin resistance; disease cluster belonging to disease group metabolic (Genetic Association Database))
ENPP1 (diabetes mellitus type ii; diabetes mellitus, type 2; hyperinsulinism; disease cluster belonging to disease group metabolic (Genetic Association Database))
USH2A (hearing loss/deafness; retinal disease; disease cluster belonging to disease group other (Genetic Association Database))
VDR (combined bone mass; disease cluster belonging to disease group metabolic (Genetic Association Database))
PROC (circulating protein c levels and thrombotic risk; disease cluster belonging to disease group other (Genetic Association Database))
PTS (tetrahydrobiopterin (bh4) deficiency; disease cluster belonging to disease group metabolic (Genetic Association Database))
GPX1, GSTA1, GSTO1, GSTT1, GSTT2 (amphetamine-related disorders; recurrence; disease cluster belonging to disease group chemdependency (Genetic Association Database))
ZDHHC8 (smooth pursuit eye movement abnormality; disease cluster belonging to disease group unknown (Genetic Association Database))
HLA-A, HLA-B, HLA-DRB1 (anemia, aplastic; aplastic anemia; hemoglobinuria, paroxysmal; disease cluster belonging to disease group hematological (Genetic Association Database))
COL1A1 (bone characteristics; disease cluster belonging to disease group metabolic (Genetic Association Database))
LIPE (cholesterol, ldl; cholesterol, total; lipoprotein; disease cluster belonging to disease group metabolic (Genetic Association Database))
MT-ND1 (sepsis-related organ dysfunction and shock after burn injury; disease cluster belonging to disease group immune (Genetic Association Database))
HFE, TF (iron levels; soluble transferrin receptor; transferrin; disease cluster belonging to disease group metabolic (Genetic Association Database))
IL10, IL1B, IL6, TNF (aortic aneurysm, abdominal; inflammation; postoperative complications; disease cluster belonging to disease group cardiovascular (Genetic Association Database))
ENTPD1 (diabetes mellitus, type 2; diabetic nephropathies; disease models, animal; kidney failure, chronic; disease cluster belonging to disease group metabolic (Genetic Association Database))
